C17orf70
Homo sapiens, Enrichr library BioPlex 2017

Set type: proteins that physically interact with the named protein or belong to its complex
Resource: http://bioplex.hms.harvard.edu/

Genes (18):
DEUP1, FAM167A, GGA1, GPHA2, IL6R, INSYN2A, OLFM4, P4HA2, PLEKHO2, RASSF8, RPL22L1, SGF29, SNAP29, SNX21, STX5, TAFA3, TSKS, UBE2T
